GO term: fructose-2,6-bisphosphate 2-phosphatase activity
Species: Xenopus laevis
Database: Gene Ontology annotations
Description: Catalysis of the reaction: D-fructose 2,6-bisphosphate + H2O = D-fructose-6-phosphate + phosphate.
Identifier: GO:0004331
Parent terms: is a sugar-phosphatase activity
Aspect: molecular function
Evidence codes: IEA electronic annotation; ISS sequence or structural similarity

Genes annotated directly (2):
- tigar.S (TP53 induced glycolysis regulatory phosphatase S homeolog): enables, IEA; ISS
- pfkfb2.L (6-phosphofructo-2-kinase/fructose-2,6-biphosphatase 2 L homeolog): enables, IEA
